# juvenile absence epilepsy 1

Organism: Rattus norvegicus
Source: Rat Genome Database disease ontology annotations
Evidence codes: ISO sequence orthology

A juvenile absence epilepsy that has material basis in heterozygous mutation in EFHC1 on 6p12.2.

Genes annotated directly (1):
- Efhc1 (EF-hand domain containing 1): ISO from ClinVar PMID:15258581 | susceptibility, ISO from OMIM

Identifier: DOID:0111324
Synonyms: EJA1; JAE1
Parent terms: is a juvenile absence epilepsy
